Organism: Homo sapiens
Source: Probes & Drugs

Targets (23):
- ABL1 (ABL proto-oncogene 1, non-receptor tyrosine kinase): biochemical pActivity 6.8
- AURKA (aurora kinase A): biochemical pActivity 6.7
- AURKB (aurora kinase B): biochemical pActivity 6.8
- CDC42BPA (CDC42 binding protein kinase alpha): biochemical pActivity 6.8
- CHEK2 (checkpoint kinase 2): biochemical pActivity 6.1
- CSF1R (colony stimulating factor 1 receptor): biochemical pActivity 6.1
- EGFR (epidermal growth factor receptor): biochemical pActivity 7.6
- ERBB2 (erb-b2 receptor tyrosine kinase 2): biochemical pActivity 7.3
- ERBB4 (erb-b2 receptor tyrosine kinase 4): biochemical pActivity 7.3
- FLT1 (fms related receptor tyrosine kinase 1): biochemical pActivity 6.4
- FYN (FYN proto-oncogene, Src family tyrosine kinase): biochemical pActivity 9.0
- INSR (insulin receptor): biochemical pActivity 5.4
- LCK (LCK proto-oncogene, Src family tyrosine kinase): biochemical pActivity 6.83
- LIMK1 (LIM domain kinase 1): biochemical pActivity 7.5
- MAPK1 (mitogen-activated protein kinase 1): biochemical pActivity 5.4
- NEK2 (NIMA related kinase 2): biochemical pActivity 6.7
- NTRK1 (neurotrophic receptor tyrosine kinase 1): biochemical pActivity 5.7
- PAK1 (p21 (RAC1) activated kinase 1): biochemical pActivity 5.5
- PAK4 (p21 (RAC1) activated kinase 4): biochemical pActivity 6.3
- PLK4 (polo like kinase 4): biochemical pActivity 6.4
- ROCK1 (Rho associated coiled-coil containing protein kinase 1): biochemical pActivity 6.4
- SRC (SRC proto-oncogene, non-receptor tyrosine kinase): biochemical pActivity 8.5
- STK3 (serine/threonine kinase 3): biochemical pActivity 5.8

Compound: A-770041
